# abnormal immune system physiology

Organism: Mus musculus
Source: Mouse Genome Informatics, Mammalian Phenotype annotations of single-gene genotypes
Further genes annotated only to more specific terms: 2452

deviation from the normal function of the immune system

Genes whose perturbation gives this phenotype (135):
- Tlr9 (toll-like receptor 9): Tlr9<tm1Aki>/Tlr9<tm1Aki> PMID:17456769
- Igh (immunoglobulin heavy chain complex): Igh<tm3Cgn>/Igh<tm3Cgn> PMID:9794392
- Il4 (interleukin 4): Il4/Il13<tm3Anjm>/Il4/Il13<tm3Anjm> PMID:10330435
- Foxp3 (forkhead box P3): Foxp3<tm2Flv>/Y PMID:17220876
- Glmp (glycosylated lysosomal membrane protein): Glmp<tm1Lex>/Glmp<tm1Lex>
- H2-K1 (histocompatibility 2, K1, K region): H2-K1<d-em4Dvs>/H2-K1<d-em4Dvs> PMID:29472249; H2-K1<d-em5Dvs>/H2-K1<d-em5Dvs> PMID:29472249; H2-K1<d-em7Dvs>/H2-K1<d-em7Dvs> PMID:29472249
- Tcirg1 (T cell, immune regulator 1, ATPase, H+ transporting, lysosomal V0 protein A3): Tcirg1<tm1Utku>/Tcirg1<tm1Utku> PMID:15294947
- Gzmb (granzyme B): Gzmb<tm2Ley>/Gzmb<tm2Ley> PMID:15699143
- Cd79b (CD79B antigen): Cd79b<tm1Gzmn>/Cd79b<tm1Gzmn> PMID:16818674; Cd79b<tm3Mnz>/Cd79b<tm3Mnz> PMID:15024049
- Crispld2 (cysteine-rich secretory protein LCCL domain containing 2): Crispld2<tm1Lex>/Crispld2<tm1Lex>
- Btk (Bruton agammaglobulinemia tyrosine kinase): Btk<tm1Gsv>/Y PMID:8890160
- Ticam2 (TIR domain containing adaptor molecule 2): Ticam2<tm1Aki>/Ticam2<tm1Aki> PMID:14556004
- Lilrb4a (leukocyte immunoglobulin-like receptor, subfamily B, member 4A): Lilrb4a<tm1Eol>/Lilrb4a<tm1Eol> PMID:17761953
- Ctse (cathepsin E): Ctse<C57BL/6JOlaHsd>/Ctse<C57BL/6JOlaHsd> PMID:18000662
- Npc2 (NPC intracellular cholesterol transporter 2): Npc2<Gt(LST105)Byg>/Npc2<Gt(LST105)Byg> PMID:17389239
- Fut7 (fucosyltransferase 7): Fut7<tm1Jbl>/Fut7<tm1Jbl> PMID:8752218
- Cxcr4 (C-X-C motif chemokine receptor 4): Cxcr4<tm1.1Bala>/Cxcr4<+> PMID:22438253
- Runx3 (runt related transcription factor 3): Runx3<tm3.1Yg>/Runx3<tm3.1Yg> PMID:19233693
- Fcer2a (Fc receptor, IgE, low affinity II, alpha polypeptide): Fcer2a<tm1Kik>/Fcer2a<tm1Kik> PMID:10712348
- Card11 (caspase recruitment domain family, member 11): Card11<unm>/Card11<unm> PMID:12818157
- Mir146 (microRNA 146): Mir146<tm1.1Bal>/Mir146<tm1.1Bal> PMID:21555486; Mir146<tm2.1Bal>/Mir146<tm2.1Bal> PMID:21555486
- Mgl2 (macrophage galactose N-acetyl-galactosamine specific lectin 2): Mgl2<tm1.1(HBEGF/EGFP)Aiwsk>/Mgl2<+> PMID:24076051
- Irf2 (interferon regulatory factor 2): Irf2<tm1Mak>/Irf2<tm1Mak> PMID:8402903
- Fas (Fas cell surface death receptor): Fas<lpr>/Fas<lpr>
- Il10 (interleukin 10): Il10<tm1Cgn>/Il10<tm1Cgn> PMID:8770874
- Cd200 (CD200 molecule): Cd200<tm1Jods>/Cd200<tm1Jods> PMID:11099416
- Tnf (tumor necrosis factor): Tnf<tm1Jods>/Tnf<tm1Jods> PMID:11672536; Tnf<tm2Jods>/Tnf<tm2Jods> PMID:11672536
- Tom1l2 (target of myb1-like 2 (chicken)): Tom1l2<Gt(XG909)Byg>/Tom1l2<Gt(XG909)Byg> PMID:18343975
- Cybb (cytochrome b-245, beta polypeptide): Cybb<tm1Din>/Y PMID:7719350
- Adgrg3 (adhesion G protein-coupled receptor G3): Adgrg3<tm1Zgwg>/Adgrg3<tm1Zgwg> PMID:24113187
- Nfkbiz (nuclear factor of kappa light polypeptide gene enhancer in B cells inhibitor, zeta): Nfkbiz<tm1Aki>/Nfkbiz<tm1Aki> PMID:23453632
- Oxgr1 (oxoglutarate (alpha-ketoglutarate) receptor 1): Oxgr1<tm1(KOMP)Vlcg>/Oxgr1<tm1(KOMP)Vlcg> PMID:23504326
- Lgals2 (lectin, galactose-binding, soluble 2): Lgals2<tm1.1Cfg>/Lgals2<tm1.1Cfg> PMID:23118208
- Tslp (thymic stromal lymphopoietin): Tslp<tm1(KOMP)Vlcg>/Tslp<tm1(KOMP)Vlcg> PMID:22585305
- Sgpl1 (sphingosine phosphate lyase 1): Sgpl1<Gt(ROSA)78Sor>/Sgpl1<Gt(ROSA)78Sor> PMID:22781001
- Pi16 (peptidase inhibitor 16): Pi16<tm1.2Engl>/Pi16<tm1.2Engl> PMID:27539859
- Hrh1 (histamine receptor H1): Hrh1<Bphs-r>/Hrh1<Bphs-s> PMID:12142541
- Il17f (interleukin 17F): Il17f<tm1Awai>/Il17f<tm1Awai> PMID:19075395
- Ahr (aryl-hydrocarbon receptor): Ahr<b-1>/Ahr<b-1> PMID:4750810
- Sema4b (sema domain, immunoglobulin domain (Ig), transmembrane domain (TM) and short cytoplasmic domain, (semaphorin) 4B): Sema4b<tm1Akum>/Sema4b<tm1Akum> PMID:21270411
- Rasgrp1 (RAS guanyl releasing protein 1): Rasgrp1<tm1.1Wz>/Rasgrp1<tm1.1Wz> PMID:22719950
- Ciita (class II transactivator): Ciita<tm1Adm>/Ciita<tm1Adm> PMID:17072917; Ciita<tm1Adm>/Ciita<+> PMID:17072917
- Id2 (inhibitor of DNA binding 2): Id2<tm1Mais>/Id2<tm1Mais> PMID:19217292
- Cd79a (CD79A antigen (immunoglobulin-associated alpha)): Cd79a<tm7Cgn>/Cd79a<tm7Cgn> PMID:16860757
- Tnfrsf11b (tumor necrosis factor receptor superfamily, member 11b (osteoprotegerin)): Tnfrsf11b<tm1Eac>/Tnfrsf11b<tm1Eac> PMID:11160187
- Ptprc (protein tyrosine phosphatase receptor type C): Ptprc<m1Smv>/Ptprc<m1Smv> PMID:24068938
- Man2a1 (mannosidase 2, alpha 1): Man2a1<tm1Jxm>/Man2a1<tm1Jxm> PMID:11158608
- Ccl21a (C-C motif chemokine ligand 21 (serine)): plt/plt PMID:9022021
- Braf (B-Raf proto-oncogene, serine/threonine kinase): Braf<tm1Bbd>/Braf<+> PMID:21383153
- Fgf7 (fibroblast growth factor 7): Fgf7<tm1Efu>/Fgf7<tm1Efu> PMID:16304055
- Itgad (integrin, alpha D): Itgad<tm1.1Zimm>/Itgad<tm1.1Zimm> PMID:18097061
- Skap1 (src family associated phosphoprotein 1): Skap1<Gt713Lex>/Skap1<Gt713Lex> PMID:17646386
- Slc7a2 (solute carrier family 7 (cationic amino acid transporter, y+ system), member 2): Slc7a2<tm1Clm>/Slc7a2<tm1Clm> PMID:11278602
- Lig4 (ligase IV, DNA, ATP-dependent): Lig4<tm2.1Fwa>/Lig4<tm2.1Fwa> PMID:20133615
- Il6 (interleukin 6): Il6<tm1Poli>/Il6<tm1Poli> PMID:11006436
- Tnfrsf1b (tumor necrosis factor receptor superfamily, member 1b): Tnfrsf1b<tm1Mwm>/Tnfrsf1b<tm1Mwm> PMID:7990930
- Hck (Hck proto-oncogene, Src family tyrosine kinase): Hck<tm1Ern>/Hck<tm1Ern> PMID:12208875
- Cd70 (CD70 antigen): Cd70<tm1.1Jda>/Cd70<tm1.1Jda> PMID:23269247
- Irf1 (interferon regulatory factor 1): Irf1<tm1Cwe>/Irf1<tm1Cwe> PMID:9317154
- Map3k14 (mitogen-activated protein kinase kinase kinase 14): Map3k14<aly>/Map3k14<aly> PMID:17986312
- C4b (complement C4B): C4b<tm1Crr>/C4b<tm1Crr> PMID:11067882
- Nos2 (nitric oxide synthase 2, inducible): Nos2<tm1Mrl>/Nos2<tm1Mrl> PMID:9886418
- Xpa (xeroderma pigmentosum, complementation group A): Xpa<tm1Tnka>/Xpa<tm1Tnka> PMID:8751968
- Npy1r (neuropeptide Y receptor Y1): Npy1r<tm1.1Wpg>/Npy1r<tm1.1Wpg> PMID:16330815
- Il21r (interleukin 21 receptor): Il21r<tm1Kopf>/Il21r<tm1Kopf> PMID:17077330
- Nod2 (nucleotide-binding oligomerization domain containing 2): Nod2<tm1Jhgt>/Nod2<tm1Jhgt> PMID:17565376
- Ltbr (lymphotoxin B receptor): Ltbr<tm1Kpf>/Ltbr<tm1Kpf> PMID:9697836
- Rora (RAR-related orphan receptor alpha): Rora<sg>/Rora<sg> PMID:1565842
- Bhlhe40 (basic helix-loop-helix family, member e40): Bhlhe40<tm1Tan>/Bhlhe40<tm1Tan> PMID:11668339
- Il5ra (interleukin 5 receptor, alpha): Il5ra<tm1Ktk>/Il5ra<tm1Ktk> PMID:8630733
- Ighm (immunoglobulin heavy constant mu): Ighm<tm1Che>/Ighm<tm1Che> PMID:9590224; Ighm<tm2.1Bgmn>/Ighm<tm2.1Bgmn> PMID:15475246
- Icam1 (intercellular adhesion molecule 1): Icam1<tm1Bay>/Icam1<tm1Bay> PMID:8104338
- Ebi3 (Epstein-Barr virus induced gene 3): Ebi3<tm1Rsb>/Ebi3<tm1Rsb> PMID:12482940
- Il13 (interleukin 13): Il4/Il13<tm3Anjm>/Il4/Il13<tm3Anjm> PMID:10330435
- Traf3ip2 (TRAF3 interacting protein 2): Traf3ip2<tm1.1Lix>/Traf3ip2<tm1.1Lix> PMID:15485634
- Irf4 (interferon regulatory factor 4): Irf4<tm1Mak>/Irf4<tm1Mak> PMID:8999800
- Cd22 (CD22 antigen): Cd22<tm1Msn>/Cd22<tm1Msn> PMID:8864124; Cd22<tm3Lnit>/Cd22<tm3Lnit> PMID:23836650
- Prkdc (protein kinase, DNA activated, catalytic polypeptide): Prkdc<m1Btlr>/Prkdc<m1Btlr>
- Cd226 (CD226 antigen): Cd226<tm1Shib>/Cd226<tm1Shib> PMID:19029379
- Zbtb1 (zinc finger and BTB domain containing 1): Zbtb1<m1Btlr>/Zbtb1<m1Btlr> PMID:22201126
- H2-Ab1 (histocompatibility 2, class II antigen A, beta 1): H2-Ab1<b-tm1Doi>/H2-Ab1<b-tm1Doi> PMID:1909605
- Icosl (icos ligand): Icosl<tm1Mak>/Icosl<tm1Mak> PMID:12833154
- Gnai2 (G protein subunit alpha i2): Gnai2<tm1Lbi>/Gnai2<tm1Lbi> PMID:8613481
- Tnfrsf1a (tumor necrosis factor receptor superfamily, member 1a): Tnfrsf1a<tm1Imx>/Tnfrsf1a<tm1Imx> PMID:9551933; Tnfrsf1a<tm1Blt>/Tnfrsf1a<tm1Blt> PMID:8395024
- Bcl6 (B cell leukemia/lymphoma 6): Bcl6<tm1Rdf>/Bcl6<tm1Rdf> PMID:9171827; Bcl6<tm2Rdf>/Bcl6<tm2Rdf> PMID:9171827; Bcl6<tm1Sdt>/Bcl6<tm1Sdt> PMID:17526724
- Galc (galactosylceramidase): Galc<tm1Wngr>/Galc<tm1Wngr> PMID:11461188
- Batf3 (basic leucine zipper transcription factor, ATF-like 3): Batf3<tm1Kmm>/Batf3<tm1Kmm> PMID:19008445
- Nfatc1 (nuclear factor of activated T cells, cytoplasmic, calcineurin dependent 1): Nfatc1<tm1Glm>/Nfatc1<tm2Glm> PMID:9462518
- Alox15 (arachidonate 15-lipoxygenase): Alox15<tm1Fun>/Alox15<tm1Fun> PMID:8798642
- Nfatc2 (nuclear factor of activated T cells, cytoplasmic, calcineurin dependent 2): Nfatc2<tm1Srf>/Nfatc2<tm1Srf> PMID:9442388
- C3ar1 (complement component 3a receptor 1): C3ar1<tm1Raw>/C3ar1<+> PMID:11067891
- Gsn (gelsolin): Gsn<tm1Djk>/Gsn<tm1Djk> PMID:7720072
- Il15 (interleukin 15): Il15<tm1Imx>/Il15<tm1Imx> PMID:10704459
- Mark2 (MAP/microtubule affinity regulating kinase 2): Mark2<tm1Hpw>/Mark2<tm1Hpw> PMID:11287624
- Lat (linker for activation of T cells): Lat<tm9Mal>/Lat<tm9Mal> PMID:23793062
- E2f2 (E2F transcription factor 2): E2f2<tm1Zubi>/E2f2<tm1Zubi> PMID:11754817
- Nod1 (nucleotide-binding oligomerization domain containing 1): Nod1<tm1Inoh>/Nod1<tm1Inoh> PMID:16418393
- Jak3 (Janus kinase 3): Jak3<tm1Ljb>/Jak3<tm1Ljb> PMID:7481767
- Alox5 (arachidonate 5-lipoxygenase): Alox5<tm1Fun>/Alox5<tm1Fun> PMID:7969451
- Il4ra (interleukin 4 receptor, alpha): Il4ra<tm1Fbb>/Il4ra<tm1Fbb> PMID:15142530
- Galnt1 (polypeptide N-acetylgalactosaminyltransferase 1): Galnt1<tm1.1Jxm>/Galnt1<tm1.1Jxm> PMID:17923703
- Gcnt1 (glucosaminyl (N-acetyl) transferase 1, core 2): Gcnt1<tm1Jxm>/Gcnt1<tm1Jxm> PMID:9881978
- Cwc27 (CWC27 spliceosome-associated protein): Cwc27<tm1Lex>/Cwc27<tm1Lex>
- Rhbdf2 (rhomboid 5 homolog 2): Rhbdf2<M2Btlr>/Rhbdf2<+>; Rhbdf2<M3Btlr>/Rhbdf2<M3Btlr>; Rhbdf2<M3Btlr>/Rhbdf2<+>
- Foxn1 (forkhead box N1): Foxn1<nu-str>/Foxn1<nu-str>
- Chrnb2 (cholinergic receptor nicotinic beta 2 subunit): Chrnb2<tm1Jpc>/Chrnb2<tm1Jpc> PMID:15963492
- Cd40lg (CD40 ligand): Cd40lg<tm1Flv>/Cd40lg<tm1Flv> PMID:7882172; Cd40lg<tm1Imx>/Y PMID:7964465
- C3 (complement component 3): C3<tm1Crr>/C3<tm1Crr> PMID:9367154
- Ighd (immunoglobulin heavy constant delta): Ighd<tm1Cgn>/Ighd<tm1Cgn> PMID:8418208
- Trim40 (tripartite motif-containing 40): Trim40<em1Caox>/Trim40<em1Caox> PMID:29117565
- Spp1 (secreted phosphoprotein 1): Spp1<tm1Blh>/Spp1<tm1Blh> PMID:11696588; Spp1<tm1Blh>/Spp1<tm1Blh> PMID:12466120; Spp1<tm1Blh>/Spp1<+> PMID:12466120
- Itgb7 (integrin beta 7): Itgb7<tm1Cgn>/Itgb7<tm1Cgn> PMID:8684468
- Tgfb1 (transforming growth factor, beta 1): Tgfb1<tm1N>/Tgfb1<tm1N> PMID:17353357; Tgfb1<tm1Jmu>/Tgfb1<tm1Jmu> PMID:17353357; Tgfb1<tm1Rif>/Tgfb1<tm1Rif> PMID:18544680
- Mir155 (microRNA 155): Mir155<tm1Rsky>/Mir155<tm1Rsky> PMID:17463289
- Vav1 (vav guanine nucleotide exchange factor 1): Vav1<tm4Tyb>/Vav1<tm4Tyb> PMID:20009105; Vav1<tm1Tyb>/Vav1<tm1Tyb> PMID:20009105
- Sh2d1a (SH2 domain containing 1A): Sh2d1a<tm1Lyin>/Sh2d1a<tm1Lyin> PMID:12966553; Sh2d1a<tm1Lyin>/Y PMID:12966553
- Psmb9 (proteasome (prosome, macropain) subunit, beta type 9 (large multifunctional peptidase 2)): Psmb9<tm1Stl>/Psmb9<tm1Stl> PMID:7600282
- H2-D1 (histocompatibility 2, D region locus 1): H2-D1<b-em4Dvs>/H2-D1<b-em4Dvs> PMID:29472249; H2-D1<b-em1Dvs>/H2-D1<b-em1Dvs> PMID:29472249; H2-D1<b-em2Dvs>/H2-D1<b-em2Dvs> PMID:29472249; 1 more
- Cish (cytokine inducible SH2-containing protein): Cish<tm1.2Cdon>/Cish<tm1.2Cdon> PMID:23727894
- Serpinb9 (serine (or cysteine) peptidase inhibitor, clade B, member 9): Serpinb9<tm1.1Pib>/Serpinb9<tm1.1Pib> PMID:22801574
- Ccl24 (C-C motif chemokine ligand 24): Ccl24<tm1Mer>/Ccl24<tm1Mer> PMID:15647285
- Myd88 (myeloid differentiation primary response gene 88): Myd88<tm1Aki>/Myd88<tm1Aki> PMID:17456769; Myd88<poc>/Myd88<poc> PMID:16832055
- Apoe (apolipoprotein E): Apoe<tm1Unc>/Apoe<tm1Unc> PMID:10744782
- Clec4g (C-type lectin domain family 4, member g): Clec4g<tm1.1Fhe>/Clec4g<tm1.1Fhe> PMID:19632227
- Nfkbib (nuclear factor of kappa light polypeptide gene enhancer in B cells inhibitor, beta): Nfkbib<tm1.2Rsch>/Nfkbib<tm1.2Rsch> PMID:20975042
- Relb (Relb proto-oncogene, NFKB subunit): Relb<tm1Brv>/Relb<tm1Brv> PMID:7834753
- Dock2 (dedicator of cyto-kinesis 2): Dock2<m3Btlr>/Dock2<m3Btlr>
- Clec4a2 (C-type lectin domain family 4, member a2): Clec4a2<tm1Yiw>/Clec4a2<tm1Yiw> PMID:18204462
- Ager (advanced glycosylation end product-specific receptor): Ager<tm1.1Arnd>/Ager<tm1.1Arnd> PMID:17003481
- Itgb6 (integrin beta 6): Itgb6<tm1Des>/Itgb6<tm1Des> PMID:17353357
- Il17a (interleukin 17A): Il17a<tm1Yiw>/Il17a<tm1Yiw> PMID:19075395
- Icos (inducible T cell co-stimulator): Icos<tm1Mak>/Icos<tm1Mak> PMID:11343123; Icos<tm1Dgry>/Icos<tm1Dgry> PMID:17549732; Icos<tm1.1Wks>/Icos<tm1.1Wks> PMID:19915142
- Tbxa2r (thromboxane A2 receptor): Tbxa2r<tm1Sna>/Tbxa2r<tm1Sna> PMID:12778172
- Clec4d (C-type lectin domain family 4, member d): Clec4d<tm1.1Shoy>/Clec4d<tm1.1Shoy> PMID:23602766
- Tnfsf11 (tumor necrosis factor (ligand) superfamily, member 11): Tnfsf11<tm1Pngr>/Tnfsf11<tm1Pngr> PMID:9950424

Identifier: MP:0001790
Synonyms: immune system/response abnormalities; immune system: response/ function abnormalities
Parent terms: is a immune system phenotype
Child terms with annotated genes: abnormal humoral immune response (554); abnormal immune cell physiology (1438); abnormal antigen presentation (71); abnormal inflammatory response (1322); abnormal hypersensitivity reaction (170); abnormal innate immunity (657); abnormal adaptive immunity (1481); abnormal cell-mediated immunity (1456); abnormal immune serum protein physiology (1166); abnormal immune organ physiology (148); abnormal immune tolerance (398); abnormal response to transplant (59); abnormal immunoglobulin transcytosis (1); abnormal lymphatic system physiology (60); abnormal response to antigen (711)
